# regulation of plasma membrane raft polarization

Organism: Gallus gallus
Source: Gene Ontology annotations
Aspect: biological process
Evidence codes: IEA electronic annotation

Any process that modulates the frequency, rate or extent of plasma membrane raft polarization.

Genes annotated directly (1):
- GSN (gelsolin): involved in, IEA

Identifier: GO:1903906
Parent terms: is a regulation of cellular localization; is a regulation of plasma membrane organization
Regulates: regulates plasma membrane raft polarization
